# RISC complex (part 2 of 2)

Organism: Homo sapiens
Source: Gene Ontology annotations
Aspect: cellular component
Evidence codes: IBA biological aspect of ancestor; IDA direct assay; IEA electronic annotation; IGI genetic interaction; IPI physical interaction; NAS non-traceable author statement

A ribonucleoprotein complex that contains members of the Argonaute family of proteins, small interfering RNAs (siRNAs) or microRNAs (miRNAs), and miRNA or siRNA-complementary mRNAs, in addition to a number of accessory factors. The RISC complex is involved in posttranscriptional repression of gene expression through downregulation of translation or induction of mRNA degradation.

Complexes and other annotated entities, continued:
- non-protein coding lnc-DNASE1L2-2:11: part of, IEA
- Hsa-Mir-103-P4_pre stem-loop: part of, IEA
- HSALNT0283196: part of, IEA
- Hsa-Mir-154-P28-v2_pre stem-loop: part of, IEA
- Hsa-Mir-142-P2-v3_pre stem-loop: part of, IEA
- Hsa-Mir-134_pre stem-loop: part of, IEA
- Hsa-Let-7-P2c3_pre stem-loop: part of, IEA
- HSALNT0345154: part of, IEA
- Hsa-Mir-204-P2_pre stem-loop: part of, IEA
- mir-100-let-7a-2-mir-125b-1 cluster host gene: part of, IEA
- HSALNT0096075: part of, IEA
- PREDICTED lncRNA (TCONS_00214856): part of, IEA
- HSALNT0282129: part of, IEA
- non-protein coding lnc-MRPL39-2:2: part of, IEA
- HSALNT0101609: part of, IEA
- miR222/221 cluster host gene (MIR222HG): part of, IEA
- Hsa-Mir-139_pre stem-loop: part of, IEA
- HSALNT0330173: part of, IEA
- HSALNT0241993: part of, IEA
- Hsa-Mir-1-P1_pre stem-loop: part of, IEA
- non-protein coding lnc-HOXB8-1:12: part of, IEA
- Hsa-Mir-214-v1_pre stem-loop: part of, IEA
- miR-18-precursor-13 micro RNA: part of, IEA
- Hsa-Mir-101-P2-v1_pre stem-loop: part of, IEA
- microRNA hsa-mir-103b precursor (hsa-mir-103b-2): part of, IEA
- HSALNT0107169: part of, IEA
- HSALNT0230952: part of, IEA
- HSALNT0051672: part of, IEA
- Hsa-Mir-193-P2b_pre stem-loop: part of, IEA
- microRNA mir-186: part of, IEA
- microRNA hsa-mir-889 precursor: part of, IEA
- Hsa-Mir-30-P1d_pre stem-loop: part of, IEA
- non-protein coding lnc-ZNF169-7:10: part of, IEA
- Hsa-Mir-103-P2_pre stem-loop: part of, IEA
- HSALNT0302273: part of, IEA
- HSALNT0368716: part of, IEA
- Pri-miR-16-2 (78-MER) from Homo sapiens (PDB 6V5B, chain D): part of, IEA
- Hsa-Mir-15-P2a_pre stem-loop: part of, IEA
- miR-106a-363 cluster host gene (MIR106AHG): part of, IEA
- Hsa-Mir-383-v1_pre stem-loop: part of, IEA
- microRNA mir-500: part of, IEA
- Hsa-Mir-124-P2-v1_pre stem-loop: part of, IEA
- partial miR-146a: part of, IEA
- Hsa-Mir-19-P2c_pre stem-loop: part of, IEA
- non-coding RNA: part of, IEA
- HSALNT0108282: part of, IEA
- Hsa-Let-7-P2b2_pre stem-loop: part of, IEA
- HSALNT0091013: part of, IEA
- HSALNT0166900: part of, IEA
- PREDICTED lncRNA (TCONS_00011103): part of, IEA
- mir-194 microRNA precursor family: part of, IEA
- HSALNT0296536: part of, IEA
- microRNA mir-147: part of, IEA
- Hsa-Mir-223-v1_pre stem-loop: part of, IEA
- Hsa-Mir-1307_pre stem-loop: part of, IEA
- non-protein coding lnc-RPRD1A-5:4: part of, IEA
- microRNA miR-19b-precursor-X: part of, IEA
- Hsa-Mir-320-P3_pre stem-loop: part of, IEA
- Hsa-Mir-26-P2_pre stem-loop: part of, IEA
- Hsa-Mir-133-P1-v2_pre stem-loop: part of, IEA
- Hsa-Mir-15-P1d_pre stem-loop: part of, IEA
- microRNA miR-24-precursor-19: part of, IEA
- Hsa-Mir-19-P2a_pre stem-loop: part of, IEA
- Hsa-Mir-143_pre stem-loop: part of, IEA
- Hsa-Mir-450-P2_pre stem-loop: part of, IEA
- HSALNT0159311: part of, IEA
- Hsa-Mir-17-P4d_pre stem-loop: part of, IEA
- Hsa-Mir-23-P2_pre stem-loop: part of, IEA
- long non-coding RNA NONHSAT170736.1: part of, IEA
- HSALNT0283190: part of, IEA
- HSALNT0368714: part of, IEA
- Hsa-Mir-199-P2-v3_pre stem-loop: part of, IEA
- HSALNT0360810: part of, IEA
- Hsa-Mir-8-P1b_pre stem-loop: part of, IEA
- HSALNT0330171: part of, IEA
- HSALNT0334617: part of, IEA
- HSALNT0354830: part of, IEA
- MIR9-2 host gene, transcript variant 8 (MIR9-2HG): part of, IEA
- microRNA miR-103-precursor-20: part of, IEA
- mir-101 microRNA precursor family: part of, IEA
- microRNA miR-23-precursor-19: part of, IEA
- Hsa-Mir-324_pre stem-loop: part of, IEA
- Hsa-Mir-199-P1-v2_pre stem-loop: part of, IEA
- HSALNT0294900: part of, IEA
- PREDICTED lncRNA (TCONS_00126195): part of, IEA
- Hsa-Mir-9-P1_pre stem-loop: part of, IEA
- microRNA pri-miR-21: part of, IEA
- HSALNT0113090: part of, IEA
- non-protein coding lnc-HOXB8-1:10: part of, IEA
- non-protein coding lnc-HMGA1-9:1: part of, IEA
- mir-135 microRNA precursor family: part of, IEA
- non-protein coding lnc-ZNF169-7:4: part of, IEA
- non-protein coding lnc-HNRNPA2B1-10:2: part of, IEA
- Hsa-Mir-199-P3-v2_pre stem-loop: part of, IEA
- HSALNT0403507: part of, IEA
- Hsa-Mir-335_pre stem-loop: part of, IEA
- HSALNT0407754: part of, IEA
- Hsa-Mir-504-v2_pre stem-loop: part of, IEA
- Hsa-Mir-124-P3-v2_pre stem-loop: part of, IEA
- Hsa-Mir-362-P3a-v1_pre stem-loop: part of, IEA
- HSALNT0229189: part of, IEA
- mir-24 microRNA precursor family: part of, IEA
- HSALNT0152352: part of, IEA
- non-protein coding lnc-ZNF169-7:2: part of, IEA
- microRNA hsa-mir-1197 precursor: part of, IEA
- MIR423
- Hsa-Mir-124-P2-v2_pre stem-loop: part of, IEA
- HOXA10 antisense RNA: part of, IEA
- Hsa-Mir-9-P3_pre stem-loop: part of, IEA
- HSALNT0096957: part of, IEA
- HSALNT0017515: part of, IEA
- HSALNT0028402: part of, IEA
- Hsa-Mir-551-P2_pre stem-loop: part of, IEA
- Hsa-Mir-15-P2c_pre stem-loop: part of, IEA
- HSALNT0128028: part of, IEA
- HSALNT0128846: part of, IEA
- non-protein coding lnc-DNASE1L2-2:8: part of, IEA
- Hsa-Mir-10-P1b-v1_pre stem-loop: part of, IEA
- Hsa-Mir-10-P1b-v2_pre stem-loop: part of, IEA
- PREDICTED lncRNA (TCONS_00011101): part of, IEA
- Hsa-Mir-133-P2-v1_pre stem-loop: part of, IEA
- Hsa-Mir-154-P33_pre stem-loop: part of, IEA
- Hsa-Mir-92-P1c_pre stem-loop: part of, IEA
- HSALNT0395848: part of, IEA
- Hsa-Mir-770_pre stem-loop: part of, IEA
- non-protein coding lnc-ZNF169-7:3: part of, IEA
- novel transcript, antisense to MEST: part of, IEA
- PREDICTED lncRNA (TCONS_00126194): part of, IEA
- Hsa-Mir-101-P2-v2_pre stem-loop: part of, IEA
- Hsa-Mir-26-P4_pre stem-loop: part of, IEA
- Hsa-Mir-204-P1_pre stem-loop: part of, IEA
- Hsa-Mir-8-P1a_pre stem-loop: part of, IEA
- non-protein coding lnc-DHX15-1:2: part of, IEA
- LHRI_LNC1842.2: part of, IEA
- miR-23a/27a/24-2 cluster host gene: part of, IEA
- HSALNT0186638: part of, IEA
- HSALNT0407756: part of, IEA
- Hsa-Mir-589_pre stem-loop: part of, IEA
- microRNA mir-575: part of, IEA
- HSALNT0120363: part of, IEA
- Hsa-Mir-135-P4_pre stem-loop: part of, IEA
- non-protein coding lnc-TRUB2-8:1: part of, IEA
- novel transcript, antisense to CHRM2: part of, IEA
- HSALNT0141653: part of, IEA
- HSALNT0294901: part of, IEA
- HSALNT0339925: part of, IEA
- Hsa-Mir-10-P3d_pre stem-loop: part of, IEA
- HSALNT0096065: part of, IEA
- HSALNT0167410: part of, IEA
- PREDICTED lncRNA (TCONS_00214877): part of, IEA
- Hsa-Mir-26-P1_pre stem-loop: part of, IEA
- HSALNT0294153: part of, IEA
- non-protein coding lnc-FAM84B-19:2: part of, IEA
- Hsa-Mir-135-P1_pre stem-loop: part of, IEA
- HSALNT0193683: part of, IEA
- Hsa-Mir-154-P32_pre stem-loop: part of, IEA
- miR-91-precursor-13 micro RNA: part of, IEA
- PREDICTED lncRNA (TCONS_00214866): part of, IEA
- microRNA hsa-mir-548h precursor (hsa-mir-548h-2): part of, IEA
- HSALNT0222880: part of, IEA
- Hsa-Mir-153-P2_pre stem-loop: part of, IEA
- non-protein coding lnc-NOMO3-1:1: part of, IEA
- Hsa-Mir-541_pre stem-loop: part of, IEA
- HSALNT0407753: part of, IEA
- HSALNT0345126: part of, IEA
- non-protein coding lnc-C19orf57-6:1: part of, IEA
- HSALNT0036937: part of, IEA
- Hsa-Mir-1180_pre stem-loop: part of, IEA
- Hsa-Mir-17-P2a_pre stem-loop: part of, IEA
- PREDICTED lncRNA (TCONS_00011092): part of, IEA
- HSALNT0076349: part of, IEA
- HSALNT0170606: part of, IEA
- long non-coding RNA NONHSAT136803.2: part of, IEA
- Hsa-Mir-338-P2_pre stem-loop: part of, IEA
- Hsa-Mir-148-P4_pre stem-loop: part of, IEA
- HSALNT0193684: part of, IEA
- non-protein coding lnc-ZNF169-7:9: part of, IEA
- HSALNT0102300: part of, IEA
- Hsa-Let-7-P2c1_pre stem-loop: part of, IEA
- HSALNT0370049: part of, IEA
- HSALNT0354986: part of, IEA
- microRNA mir-584: part of, IEA
- miR-106a-363 cluster host gene: part of, IEA
- Hsa-Mir-193-P2a_pre stem-loop: part of, IEA
- HSALNT0223263: part of, IEA
- Hsa-Mir-320-P1_pre stem-loop: part of, IEA
- PREDICTED lncRNA (TCONS_00214863): part of, IEA
- Hsa-Mir-22-P1b_pre stem-loop: part of, IEA
- HSALNT0193418: part of, IEA
- HSALNT0339929: part of, IEA
- HSALNT0332986: part of, IEA
- HSALNT0282120: part of, IEA
- HSALNT0407431: part of, IEA
- non-protein coding lnc-HNRNPA2B1-10:4: part of, IEA
- Hsa-Mir-138-P2_pre stem-loop: part of, IEA
- Hsa-Mir-17-P2c_pre stem-loop: part of, IEA
- Hsa-Mir-9-P2_pre stem-loop: part of, IEA
- Hsa-Mir-17-P1c_pre stem-loop: part of, IEA
- HSALNT0403175: part of, IEA
- HSALNT0396087: part of, IEA
- Hsa-Mir-33-P1_pre stem-loop: part of, IEA
- HSALNT0283204: part of, IEA
- HSALNT0393285: part of, IEA
- Hsa-Mir-455-v2_pre stem-loop: part of, IEA
- HSALNT0204233: part of, IEA
- HSALNT0327943: part of, IEA
- Hsa-Mir-345_pre stem-loop: part of, IEA
- HSALNT0004735: part of, IEA
- Hsa-Mir-191_pre stem-loop: part of, IEA
- HSALNT0107172: part of, IEA
- Hsa-Mir-30-P1b_pre stem-loop: part of, IEA
- HSALNT0330575: part of, IEA
- Hsa-Let-7-P2c2_pre stem-loop: part of, IEA
- HSALNT0051666: part of, IEA
- Hsa-Mir-423_pre stem-loop: part of, IEA
- HSALNT0096071: part of, IEA
- Hsa-Mir-24-P2_pre stem-loop: part of, IEA
- microRNA mir-190: part of, IEA
- ATOH7: part of, IEA
- Hsa-Mir-148-P1_pre stem-loop: part of, IEA
- HSALNT0294147: part of, IEA
- HSALNT0287343: part of, IEA
- Hsa-Mir-489-v1_pre stem-loop: part of, IEA
- mir-16 microRNA precursor family: part of, IEA
- mir-1 microRNA precursor family: part of, IEA
- microRNA hsa-mir-329 precursor (hsa-mir-329-2): part of, IEA
- HSALNT0167408: part of, IEA
- Hsa-Mir-491_pre stem-loop: part of, IEA
- Hsa-Mir-154-P23_pre stem-loop: part of, IEA
- lncMGC2: part of, IEA
- HSALNT0102301: part of, IEA
- HSALNT0296530: part of, IEA
- HSALNT0362798: part of, IEA
- HSALNT0091016: part of, IEA
- Hsa-Mir-194-P4_pre stem-loop: part of, IEA
- HSALNT0330578: part of, IEA
- Hsa-Mir-10-P1c-v2_pre stem-loop: part of, IEA
- HSALNT0224175: part of, IEA
- HSALNT0235913: part of, IEA
- Hsa-Mir-135-P2_pre stem-loop: part of, IEA
- HSALNT0152343: part of, IEA
- Hsa-Mir-219-P2_pre stem-loop: part of, IEA
- microRNA hsa-mir-642b precursor: part of, IEA
- non-protein coding lnc-TSPOAP1-1:4: part of, IEA
- HSALNT0302274: part of, IEA
- HSALNT0170607: part of, IEA
- HSALNT0271328: part of, IEA
- non-protein coding lnc-ZNF169-7:1: part of, IEA
- HSALNT0335030: part of, IEA
- maternally expressed 3, transcript variant 16 (MEG3): part of, IEA
- Hsa-Mir-15-P2b_pre stem-loop: part of, IEA
- HSALNT0330577: part of, IEA
- PREDICTED lncRNA (TCONS_00214865): part of, IEA
- MIR22 host gene, transcript variant 3 (MIR22HG): part of, IEA
- Hsa-Mir-154-P3-v2_pre stem-loop: part of, IEA
- Hsa-Mir-154-P3-v1_pre stem-loop: part of, IEA
- HSALNT0294152: part of, IEA
- microRNA miR-104-precursor-17: part of, IEA
- Hsa-Mir-129-P2_pre stem-loop: part of, IEA
- Hsa-Mir-219-P3_pre stem-loop: part of, IEA
- microRNA miR-21-precursor-17: part of, IEA
- HSALNT0280417: part of, IEA
- Hsa-Mir-218-P2_pre stem-loop: part of, IEA
- PREDICTED lncRNA (TCONS_00214860): part of, IEA
- Hsa-Mir-130-P1c_pre stem-loop: part of, IEA
- maternally expressed 3: part of, IEA
- Hsa-Mir-320-P2a_pre stem-loop: part of, IEA
- HSALNT0177094: part of, IEA
- HSALNT0407759: part of, IEA
- mir-133 microRNA precursor family: part of, IEA
- HSALNT0128030: part of, IEA
- Hsa-Mir-124-P1-v2_pre stem-loop: part of, IEA
- HSALNT0330583: part of, IEA
- Hsa-Mir-137-P1-v2_pre stem-loop: part of, IEA
- HSALNT0120364: part of, IEA
- partial precursor microRNA 128-1: part of, IEA
- Hsa-Mir-339_pre stem-loop: part of, IEA
- HSALNT0339928: part of, IEA
- microRNA mir-375: part of, IEA
- MIR1253
- HSALNT0283193: part of, IEA
- HSALNT0096070: part of, IEA
- PREDICTED lncRNA (TCONS_00011099): part of, IEA
- microRNA mir-1275: part of, IEA
- non-protein coding lnc-MON2-2:10: part of, IEA
- non-protein coding lnc-MFSD14B-20:1: part of, IEA
- HSALNT0165556: part of, IEA
- Hsa-Mir-375_pre stem-loop: part of, IEA
- HSALNT0360812: part of, IEA
- mir-99a-let-7c cluster host gene: part of, IEA
- HSALNT0228186: part of, IEA
- Hsa-Mir-383-v2_pre stem-loop: part of, IEA
- HSALNT0330175: part of, IEA
- microRNA hsa-mir-329 precursor (hsa-mir-329-1): part of, IEA
- Hsa-Mir-33-P3_pre stem-loop: part of, IEA
- Hsa-Let-7-P2a1_pre stem-loop: part of, IEA
- Hsa-Mir-154-P9_pre stem-loop: part of, IEA
- Hsa-Mir-542-v1_pre stem-loop: part of, IEA
- HSALNT0330177: part of, IEA
- Hsa-Mir-192-P4_pre stem-loop: part of, IEA
- Hsa-Mir-154-P28-v1_pre stem-loop: part of, IEA
- LHRI_LNC1112.2: part of, IEA
- Hsa-Mir-1306_pre stem-loop: part of, IEA
- Hsa-Mir-32_pre stem-loop: part of, IEA
- HSALNT0330579: part of, IEA
- HSALNT0120188: part of, IEA
- non-protein coding lnc-ZFAT-1:6: part of, IEA
- microRNA mir-544: part of, IEA
- microRNA hsa-mir-376a precursor (hsa-mir-376a-2): part of, IEA
- Hsa-Mir-10-P2d_pre stem-loop: part of, IEA
- Hsa-Mir-505-v1_pre stem-loop: part of, IEA
- non-protein coding lnc-ZNF169-7:7: part of, IEA
- HSALNT0330181: part of, IEA
- HSALNT0283203: part of, IEA
- RNA (73-mer) from Homo sapiens (PDB 5ZAL, chain C): part of, IEA
- novel transcript: part of, IEA
- Hsa-Mir-17-P1d_pre stem-loop: part of, IEA
- MIR137 host gene: part of, IEA
- HSALNT0348966: part of, IEA
- HSALNT0283183: part of, IEA
- microRNA mir-23: part of, IEA
- HSALNT0283202: part of, IEA
- HSALNT0089744: part of, IEA
- microRNA miR-98-precursor-X: part of, IEA
- HSALNT0248617: part of, IEA
- HSALNT0282119: part of, IEA
- Hsa-Mir-136-v2_pre stem-loop: part of, IEA
- HSALNT0283191: part of, IEA
- Hsa-Mir-671_pre stem-loop: part of, IEA
- Hsa-Mir-202_pre stem-loop: part of, IEA
- Hsa-Mir-124-P1-v1_pre stem-loop: part of, IEA
- HSALNT0155716: part of, IEA
- HSALNT0053512: part of, IEA
- MIRLET7B host gene (MIRLET7BHG): part of, IEA
- Hsa-Mir-153-P1_pre stem-loop: part of, IEA
- MIR155 host gene: part of, IEA
- microRNA mir-154: part of, IEA
- MIR9-2 host gene: part of, IEA
- Hsa-Mir-1-P2_pre stem-loop: part of, IEA
- HSALNT0199667: part of, IEA
- HSALNT0330176: part of, IEA
- nuclear paraspeckle assembly transcript 1: part of, IEA
- Hsa-Mir-154-P24_pre stem-loop: part of, IEA
- non-protein coding lnc-HEPH-1:2: part of, IEA
- non-protein coding lnc-C19orf57-6:3: part of, IEA
- MIR9-2 host gene, transcript variant 6 (MIR9-2HG): part of, IEA
- LHRI_LNC1842.1: part of, IEA
- MIR122 host gene: part of, IEA
- HSALNT0120365: part of, IEA
- microRNA hsa-mir-548aa precursor (hsa-mir-548aa-2): part of, IEA
- maternally expressed 3, transcript variant 20 (MEG3): part of, IEA
- Hsa-Mir-17-P1a_pre stem-loop: part of, IEA
- Hsa-Mir-504-v1_pre stem-loop: part of, IEA
- HSALNT0248966: part of, IEA
- Hsa-Mir-29-P1b-v1_pre stem-loop: part of, IEA
- HSALNT0035185: part of, IEA
- microRNA mir-214: part of, IEA
- microRNA hsa-mir-376b precursor: part of, IEA
- Hsa-Mir-147-v2_pre stem-loop: part of, IEA
- microRNA hsa-mir-219b precursor: part of, IEA
- HSALNT0368715: part of, IEA
- mir-124 microRNA precursor family: part of, IEA
- Hsa-Mir-181-P1c_pre stem-loop: part of, IEA
- non-protein coding lnc-OLIG3-4:1: part of, IEA
- HSALNT0360809: part of, IEA
- HSALNT0167409: part of, IEA
- mir-8/mir-141/mir-200 microRNA precursor family: part of, IEA
- Hsa-Mir-17-P4c_pre stem-loop: part of, IEA
- Hsa-Let-7-P1c_pre stem-loop: part of, IEA
- non-protein coding lnc-HNRNPA2B1-10:3: part of, IEA
- HSALNT0354829: part of, IEA
- HSALNT0343002: part of, IEA
- MIR9-2 host gene, transcript variant 4 (MIR9-2HG): part of, IEA
- Hsa-Mir-103-P1_pre stem-loop: part of, IEA
- microRNA hsa-mir-376c precursor: part of, IEA
- partial pri-hsa-miRNA 196b spliced variant 1: part of, IEA
- mir-181 microRNA precursor: part of, IEA
- non-protein coding lnc-MON2-2:9: part of, IEA
- Hsa-Mir-126-P2-v3_pre stem-loop: part of, IEA
- microRNA hsa-mir-485 precursor: part of, IEA
- Hsa-Mir-361-v1_pre stem-loop: part of, IEA
- Hsa-Mir-137-P1-v1_pre stem-loop: part of, IEA
- HSALNT0368717: part of, IEA
- HSALNT0230951: part of, IEA
- HSALNT0296532: part of, IEA
- Hsa-Mir-155_pre stem-loop: part of, IEA
- microRNA hsa-mir-548a precursor (hsa-mir-548a-3): part of, IEA
- HSALNT0345130: part of, IEA
- Hsa-Mir-1-P3_pre stem-loop: part of, IEA
- mir-15 microRNA precursor family: part of, IEA
- Hsa-Mir-147-v1_pre stem-loop: part of, IEA
- Hsa-Mir-499_pre stem-loop: part of, IEA
- non-protein coding lnc-DNASE1L2-2:13: part of, IEA
- Hsa-Mir-154-P6a-v2_pre stem-loop: part of, IEA
- Hsa-Mir-187_pre stem-loop: part of, IEA
- HSALNT0128027: part of, IEA
- microRNA mir-1178: part of, IEA
- HSALNT0224177: part of, IEA
- mir-219 microRNA precursor family: part of, IEA
- Hsa-Mir-430-P4_pre stem-loop: part of, IEA
- Hsa-Mir-30-P2d_pre stem-loop: part of, IEA
- HSALNT0222881: part of, IEA
- Hsa-Mir-362-P4_pre stem-loop: part of, IEA
- Hsa-Mir-92-P1a_pre stem-loop: part of, IEA
- Hsa-Mir-430-P1_pre stem-loop: part of, IEA
- Homo sapiens: part of, IEA
- MIR22 host gene, transcript variant 2 (MIR22HG): part of, IEA
- HSALNT0283182: part of, IEA

Identifier: GO:0016442
Synonyms: RNA-induced silencing complex
Parent terms: is a RNAi effector complex
